GO term: positive regulation of endoplasmic reticulum calcium ion concentration
Species: Homo sapiens
Database: Gene Ontology annotations
Description: Any process that increases the concentration of calcium ions in the endoplasmic reticulum.
Identifier: GO:0032470
Synonyms: elevation of calcium ion concentration in endoplasmic reticulum; elevation of endoplasmic reticulum calcium ion concentration; elevation of ER calcium ion concentration; endoplasmic reticulum calcium ion concentration elevation
Parent terms: is a endoplasmic reticulum calcium ion homeostasis
Aspect: biological process
Evidence codes: IDA direct assay; IMP mutant phenotype

Genes annotated directly (2):
- ATP2A1 (ATPase sarcoplasmic/endoplasmic reticulum Ca2+ transporting 1): involved in, IMP PMID:11402072
- ATP2A2 (ATPase sarcoplasmic/endoplasmic reticulum Ca2+ transporting 2): involved in, IDA PMID:16402920
